Organism: Homo sapiens
Source: Harmonizome dataset GeneRIF Biological Term Annotations
Set type: biological term
Association: gene-biological term associations from literature-supported statements describing functions of genes
Measurement: association by literature curation

Genes (11):
AQP1 EGF HIF1A IGF1 PGF SLC12A2 SLC12A4 SLC12A5 SLC12A6 SLC12A7 VEGFA

Gene set: kcc4
